Gene list: Inflammatory Breast Carcinoma
Species: Homo sapiens
Database: Enrichr library DisGeNET
Set type: genes associated with a disease
Resource: https://www.disgenet.org

Genes (101):
RHOC ARHGAP24 EGFR PGR CD44 BCL2 VDR BAX EIF4G1 MT-CO2 MIR10B CCN6 NOTCH3 ERBB4 CTSB NFKB2 TAS2R64P IFITM1 AGT BRCA1 STAT2 PIK3CB SLIT2 EGF MUC1
RHO MIR205 TP73 MYC ERBB2 GLI1 SEMG1 CTSC PTK2 ALDH1A1 TNFRSF11B PTEN AKT1 HDAC6 SDC1 TFF1 MMP12 KCNQ1OT1 PIK3CA GPX3 TNFSF10 PTGS2 DHCR24 MCL1 MAGT1
REM1 ESR1 CTNND1 XIAP MIR181C FGFR1 SHH IL10 BRIP1 ALK WNT1 MIR19A CST6 CD274 SMARCA4 TP53 NFKB1 GPRC5A ATAD2 ALPI APC AREG CXCL8 VEGFA RARRES1
PSEN2 CD47 CAV1 PIK3CD CXCR4 GLB1 PMAIP1 ERBB3 BLTP2 EZH2 IAPP MAP2K7 HOTAIR SELE MIR21 TGFA TJP3 IL18 FUT4 BRCA2 CCR7 PUM1 MED15 MIR1303 PDGFRA
PIK3CG
